IFN-alpha
Mus musculus, Institute of Bioinformatics, Enrichment Map gene sets

Note: members projected from human orthologs

Genes (33):
Akt1 Arhgap30 Cbl Crk Crkl Eif4b Eif4ebp1 Erbb3 Foxo1 Ifnar1 Ifnar2 Irs1 Irs2 Jak1 Map2k3 Map2k4 Map2k6 Mtor Nfkbia Pla2g4a Prkcd Prkcq Rps6ka5 Stat1 Stat2
Stat3 Stat4 Stat5a Stat5b Stat6 Tyk2 Vav1 Zap70
